PMC5369016-12885 2017 3206 MOESM3 ESM.docx-1-PLK5P PLK5
Homo sapiens, Enrichr library Rummagene kinases

Study: PMC5369016
Set type: gene sets mined from supplementary tables of open-access papers
Resource: https://rummagene.com/

Genes (40):
ANKRD24, ARRDC2, ARRDC5, ATP13A1, ATP5F1D, CHAF1A, CTXN1, CYP4F22, DENND1C, ECSIT, ELOF1, FARSA, GADD45B, GPX4, HSH2D, ICAM1, ICAM4, ICAM5, IL27RA, KLF1, KLF2, LONP1, MBD3, NIBAN3, NOTCH3,
NR2F6, OR7G3, POLR2E, PRTN3, RAB3A, RAB3D, RFXANK, RPL18A, SEMA6B, SLC27A1, SNAPC2, SUGP1, TLE5, TMEM161A, TRMT1
